Organism: Mus musculus
Source: Enrichr library Allen Brain Atlas
Set type: genes expressed above or below the brain average in a brain structure
Resource: http://www.brain-map.org/

Up-regulated or higher (301):
Aadac, Accs, Acp2, Adam28, Adam30, Adamts18, Adamts1, Aga, Akr1b10, Aldh1l2, Alpi, Alppl2, Amacr, Ap4m1, Hap1, Arg1, Arhgap36, Arl10, Arl6, Arl5b, Armcx3, Arr3, Art4, Aspm, Aspn,
Atg10, Atoh1, Atp13a4, Avp, Baiap3, Bcl2l10, Bloc1s3, Boll, Brd3, C10ORF10, C10ORF32, Calcr, Camp, Camsap1, Castor1, Ccdc39, Ccn4, Ccnb1, Ccnj, Cct6b, Cd320, Cd5, Cd99l2, Cdc14a, Cdk20,
Cdkn2c, Cenpm, Chd1, Chrm5, Chtf18, Clca2, Cldn22, Cln3, Cmtm7, Cnn2, Cnot10, Cog2, Colec11, Coq4, Coq8b, Cpa1, Crip1, Cripto, Ctxn2, Cul7, Cwc15, Cxcl13, Cyp26a1, Dapk2, Dcxr,
Ddx19b, Ddx39b, Degs2, Dlk1, Dnase2a, Dpagt1, Dppa4, Eaf2, Ears2, Ecel1, Efcab5, Efhd1, Emp3, Entpd1, Epm2aip1, Epx, Ern1, Esr1, Fbxo10, Fcgr2b, Fezf1, Fgd6, Fmo1, Frmpd2, Fxyd6,
G6pc1, Gabrg1, Gabrp, Gabrq, Gad2, Gal, Galnt1, Galr1, Rgs16, Gdpd2, Get1, Gnmt, Golga5, Gpatch2, Gpc3, Gpr101, Gpr50, Gpx3, Grb10, Gsta3, Gtf3c5, Ngb, Hal, Haus4, Hdc,
Hemgn, Hesx1, HIST1H2BI, Hnf4a, Hook3, Hormad2, Hoxa10, Ifit1bl2, Ifne, Ifrd2, Igbp1, Igf2bp1, Il17b, Il20, Il27ra, Il4, Insl5, Ints9, Islr, Itgb6, Itih1, Itih3, Jmjd8, Kiss1r, Klhl15,
Kprp, Krt14, Krt8, Lad1, Lair1, Lmo1, Lrrc18, Lrrc40, Ltf, Ly86, Macrod1, Magel2, Magohb, Map3k15, Mapk15, Mapkap1, Masp2, Mbl2, Mcm4, Meig1, Mesd, Mettl22, Mfap2, Mlana, Mlc1,
Mgat1, Mogat2, Mpg, Mpo, Pip, Mtif2, Mtmr10, Mttp, Muc13, Myl12b, N4bp2l1, Ncr1, Nenf, Nfkbid, Nipal4, Nipsnap3a, Nlrx1, Nnat, Nol3, Nr5a1, Nts, Nudcd2, Nupr1, Odad4, Or56a4,
Otp, Oxt, P3h3, Pacrgl, Pafah2, Pard6g, Parp8, Pcdh8, Pcdhb2, Pdik1l, Peg10, Peli1, Ggt1, Pkd1l1, Pla2g10, Plpp2, Plscr1, Pmch, Prmt2, Proc, Prpsap1, Qpct, Qrfp, Rabl3, Rbbp6,
Rbbp8, Rbmx2, REG1A, REG1B, Rftn1, Rhbdd2, Rlbp1, Rnase4, Rnpc3, Rpap2, Rps21, Rtl3, Rxfp3, Scara5, Scg2, Sctr, Sdcbp2, Sell, SERPINA1, Sft2d2, Sgcg, Sh3yl1, Shq1, Sigirr, Slc13a1,
Slc17a2, SLC22A24, Slc25a24, Slc25a32, Slc33a2, Slc47a1, Slc4a1, Slc5a11, Slc5a12, Slc67a1, Slmap, Smpd2, Sod3, Spata9, Spink5, Spint1, Spint2, Ssbp4, Syt10, Tac2, Tbc1d10c, Tes, Tex22, Tex28, Thsd1,
Tlr6, Tmem176a, Tmem176b, Tmem190, Tmem219, Tmem53, Tmprss11d, Tnfrsf11b, Trh, Tspan10, Ttc24, Txnrd2, Ube2t, Ufsp1, Uhrf1, Umod, Ung, Vat1l, Vax1, Wee2, Zbtb5, Zdbf2, Zfp128, Zfp551, ZNF705A,
Zscan10

Down-regulated or lower (300):
Abcc5, Abcf2, Abcg1, Abo, Acad11, Acvr1, Adamts17, Adgrl1, Agap3, Apba1, Apbb2, Arhgef37, Arl6ip4, Armc6, Asap1, Asb13, Asxl1, Atg12, Atg16l1, Atg9a, Atp13a3, Atp5mg, Atp6v1g1, Bag5, Bckdhb,
Bin3, Bivm, Bnip1, BOD1L1, Bphl, C11ORF87, C14ORF2, C15ORF59, C18ORF32, C1ORF216, C1ORF27, C3ORF67, C4ORF19, C4ORF50, C6ORF47, C9ORF3, Cacnb4, Cacng7, Cbx6, Cbx8, Ccdc66, Ccdc85b, Ccdc88a, Cdk14, Cdk16,
Cep43, Cerk, Cibar1, Cltb, Cltc, Cog6, Coil, Cpeb1, Cpeb3, Cttn, Ddx1, Dhx36, Dhx37, Dnaaf10, Dnajb14, Drc2, Drg2, Dstyk, Ebag9, Eef1akmt1, Ehd3, Ehmt2, Eif1ax, Eif2b3, EIF2S3,
Eif3k, Eif4e2, Elac2, Eml1, Eno1, Eny2, Epha8, Ercc5, Exoc6b, Fam131b, Fam168b, Farsa, Fastkd1, Fbxo11, Fbxo34, Fbxo42, Fbxo7, Fibcd1, Frmd5, Fsip2, Fut2, Galnt9, Gbf1, Gnal, Gpr158,
Gramd1b, Grb14, Gspt1, Gtf2h5, Gtpbp1, Gtpbp2, Hectd1, Hexa, Hnrnpul2, Cpd, Iffo1, Igf1r, Impa1, Inhbb, Inpp4a, Iqch, Jrkl, Kcnj3, Kcnma1, Kctd3, Khdc4, KIAA1217, Kif3c, Kmt5a, Kpna2,
Krt222, Ksr1, Lama3, Larp4, Lman2, Lrp12, Lrrc4, Lrrc52, Lrrtm3, Lsm14b, Lypla1, Bap1, Man2a1, Map1lc3b, Mapk13, Mapk8, Mark1, Pcm1, Mccc1, Med24, Med4, Mfap3l, Mgat3, Mgat5, Mier1,
Mix23, Mllt6, Mlx, Mob2, Mon1a, Mrpl3, Mrpl49, Mrps18a, Mrs2, Mrtfa, Mtch2, Mthfd2l, Napg, Ncapd3, Ncbp1, Ncbp2, Ncoa1, Nek1, Nfic, Nkiras1, Notch1, Npat, Nphp4, Nploc4, Nr1h2,
Nrk, Nsmce2, Ntng2, Nudt19, Ogdhl, Orai2, Otop2, P2rx4, Pabpc5, Pakap, Patj, Pcdhb8, Pcgf3, Pdgfb, Pdhx, Pebp1, Pfn1, Pgs1, Pih1d1, Pitrm1, Plekhh2, Pls1, Polg, Polr2j, Ppm1b,
Ppp2r2d, Prdx2, Prrt3, Psmc1, Psme4, Pthlh, Ptk7, Ptpre, Purg, Pygo2, Qprt, Rab11fip5, Rab3ip, Rabep1, Rad52, Ralgapa2, Rapgef5, Rgs7bp, Ric3, Rims1, Rnf157, Rnf166, Rnf216, Rnf217, Rpa1,
Rps6ka3, Ruvbl1, Rwdd1, Sae1, Scn4b, Scn8a, Scrt1, Sec23a, Selenoi, Septin5, Septin7, Serf2, Sgcb, Sgpl1, Sh3pxd2a, Sin3a, Skic8, Slc22a23, Slc25a37, Slc25a40, Slc45a1, Slc6a8, Smad1, Smc1a, Smchd1,
Smg6, Snf8, Snx17, Soat1, Acat2, Socs2, Stx8, Suds3, Supv3l1, Sv2b, Syt7, Taf1b, Tank, Tfip11, Tg, Timm10, Tle2, Tlk1, Tmem216, Tomm22, Traf2, Trak1, Trim23, Trim37, Trnp1,
Trp53inp2, Ttc39b, Ugt1a6a, Usp5, Vax2, Vcpip1, Vps18, Vps25, Wars1, Wasf3, Wdr75, Wdtc1, Wwp1, Ypel4, Ythdf1, Zc3h7b, Zfp212, Zfp382, Zfp609, Zfp62, Zkscan6, Zmat3, ZNF180, ZNF266, Zzz3

Gene list: mantle zone of TPaA
